# Microtubule severing atpases (MSATPASE)

Organism: Drosophila melanogaster
Source: FlyBase gene groups

Members (5):
CG10793, kat-60L1, Kat60, Fign, spas

Identifier: FBgg0001595
Parent terms: subgroup of Polypeptide conformation isomerases (PCISO)
